Organism: Homo sapiens
Source: Harmonizome dataset Pathway Commons Protein-Protein Interactions
Set type: interacting protein
Association: protein-protein associations from low-throughput or high-throughput protein-protein interaction data
Measurement: association by data aggregation

Genes (1773):
HBE1 NDUFS3 MARS1 MSN AFG3L2 HDAC4 GPC6 EIF4B PKP1 AIMP1 PRKRA RPL8 MOV10 NOC4L DRG1 DNTTIP1 PRKCI DDX1 PTCD3 EP400 SLC25A10 RPS27L TMED2 KIF2A EZR
PEG3 SEC61B PAFAH1B3 SNRPD3 YBEY RPL3L PSMD4 RCC1 TIAL1 SPTAN1 PI4KA RFC4 TUBB1 USP9X BAD RBM25 CAD CAVIN3 MRPS22 PABPC1L ANP32A ANP32B DDX39A RNF2 CUL1
KRT15 NFX1 DSP SDHA EXOSC9 HSPA7 IMMT SNRNP70 ITGA5 RPL10 SLC3A2 BLTP3B RFC5 RTCA KLC2 PICALM PSMC5 SACK1B CHCHD1 HADHA MED14 HSP90AA1 ACOT9 GLRX3 TPD52L1
FMR1 PABPC1 PFKL GALK1 BARD1 MRPL15 IDS DSG4 PDCD10 MED24 EIF3D ULK3 MAP4 CSTF1 UBTF R3HDM2 ATP6V1G2 NCAPD3 SNRPB PUM3 DPF2 ATXN2L RPS28 CLPB SH3RF1
RBBP6 PYGL NEDD4 EIF2S3 RTKN CTSD PPP3CB NADK AAMP HBA2 RPL11 HDAC1 H1-10 TMEM160 ESD PAIP2 TNK2 PIM1 CPSF7 PSMA7 KTN1 RPL13A RPS17 MICU1 MYL4
SDCBP PSMA2 KRT6C GTPBP4 HNRNPDL RANBP6 HAT1 DPY30 MRPS16 TOGARAM1 QARS RPS27 TSLIG3A KEAP1 ERH HSPE1 NCKIPSD BMP2K PRKCSH PRPH KRT7 POLR2E MTDH YARS2 CPSF2
DDX5 MYO1B RBM39 NUP88 SARS1 KATNAL2 SART1 EIF2AK2 RBM15 RPL27 TRA2B POLD2 CAT FLNB PYM1 SUZ12 LIG3 COPA CAVIN1 RPL26 NUP188 MAP3K11 NQO1 PTBP1 SLC2A1
HSP90AA2P PSMB4 PRKAA1 TP53BP2 PKM DYNLL1 RPS21 MAGT1 RPA1 PYCR3 ITSN2 TRIM21 TUFM SNRPE PRKCZ SLC25A5 GARRE1 CEP170B EEF1B2 KSR1 RPS6KA6 SLC1A5 HMGB2 CAPRIN1 HBZ
XAB2 DOK1 SF3A1 KRT19 ATP1A2 TEFM LGALS3BP FASTKD2 TBL2 MTFMT PPP2R2B EXOSC1 PRKCD MARK1 LYZ EIF4G1 SF3B1 ACACA HSP90AB1 SMC4 DGAT2L7P VTA1 HADHB CCDC86 RANBP2
API5 ITGB1 RO60 TMEM214 GPATCH8 MRPS23 ASF1B CARM1 RRS1 NCBP1 H2AZ2 RPS19 DUT TRIM32 DIS3 GAR1 CLTA GUF1 LARP4 RBBP7 RBM34 GPRC5A NEK9 GLYR1 DHX15
SDAD1 TNIK EDC4 PSMD13 TANK LGALS1 NRIP1 PPL ALDOA RPL10L SSRP1 ABLIM1 NIPSNAP2 UBL5 C18orf32 EHHADH DYNC1LI2 NTPCR HNRNPAB HLA-B AGAP3 GNL3 TCERG1 CBX3 HSDL2
ASNS ELAVL1 LUZP2 ACOX1 MELK ANKS1A SRSF7 PFDN2 MED1 MRPL12 VCL TOE1 TMC1 RAP1B LSM4 MRPS17 PTGES3 LRRC47 SEC24A DDX17 FBXO22 SF3B5 ASB2 C8orf33 SUPT4H1
EPB41L3 SPR MAST3 ABCE1 ZFP36L2 HNRNPK RBM26 ZNF787 BMS1 DAP3 PTK2B SNRPA COPS5 AHCY RCC2 NIP7 PHGDH LARP4B PAXIP1 RNMT SACK1H RC3H2 MRPS9 TUBB3 ZCCHC3
CCDC106 BRD8 RPP30 EIF4G2 CDK1 ME2 MCM3 LMO7 CNOT11 RPF2 EXOSC4 FLOT1 PSME3 NOA1 KRT13 RPL14 RALY UBA52 CUL5 BCAP31 RPS3A HSPA9 PSMD2 PSMB2 NUP155
PIGK EIF3L DHX16 CNOT12 TUBA4A SERBP1 HPSE KPNB1 RPS8 GOLGA3 TNPO3 ASCC3 RPL10A SNRNP200 EEF1A2 HNRNPD PRKAB1 ZC3H15 RPS14 MTREX UPF1 SEC24B NSUN2 NUSAP1 YTHDC2
PRPF19 PDZD11 LARS1 MTHFD1L SMARCA5 AQR ESR1 SURF4 RPS4X ACTC1 YTHDF2 NCKAP1 LSM6 CDC42 HDAC2 AGO2 KIF2C IRS4 PPP1CB RPS25 CHMP2A VAPA STAU1 LACTB CELF1
PDXK NUMA1 CSE1L BCKDHA DNAJC13 POP1 PCMT1 ILF3 GPATCH4 WNK1 SF3A3 PTPN23 SRSF11 ENO1 TSR1 YWHAZ NONO HPRT1 GUCY2F PARP1 PSMA1 KRT1 YWHAE SIPA1L3 DHCR24
SRRT HR DENND1A YWHAH SPTBN1 AIFM1 PRPF4 DENND4A DHX36 CNN1 CYCS RBM28 RPL19 TMPO L1RE1 BCAS2 GMPS MDN1 SRI DDX46 UBAP2L HEATR4 UBB PSMD1 LARP1B
NUDT21 CNOT10 HDLBP MGME1 KRT78 RAB11FIP5 ARCN1 SNRPC CAMK2D STAM MAPK14 EXO1 ILF2 RBMX PSIP1 C1QBP KRT16 PSMA5 HK2 CNOT9 MRM1 HMGB1 FIP1L1 ACAT1 PDHA1
MYLK2 FGFBP1 SAMD4B PPM1H PSMD11 BAIAP2 PUF60 ARPC3 KRT31 PRDX6 KRT33B GOLGA2 HSPA5 H1-2 CYLD TOP2B INTS1 SART3 PRPF3 THOC2 MRPS21 GSTP1 DARS1 PRPF8 FARSB
NUP210 LRRC1 PRKAB2 GTPBP10 CAND1 TANC2 ARRB1 FKBP5 NOP58 RPS23 SEC23A TBC1D5 RAVER1 TRMT112 FER MRPS15 TFPI GBF1 SUMO1 HSPA6 PRDX1 HTATSF1 AKAP8 TSG101 PPP1R10
CCT6A CRTC2 CNP PSPC1 COPE ZFR CIRBP ARG1 KRT3 FLNA STBD1 SUPT16H AKAP1 HNRNPL CDC25C SIK3 EXOSC6 RAE1 FXR1 PNO1 MAP1S RPL38 UCK2 RTCB VARS1
KRT6B RFC2 CUL3 ATG2A ATP5ME FAU CCDC6 SFPQ RAB35 GNB4 MYH10 TNNT1 REEP4 TCOF1 RPS12 ESYT1 CUL2 SMARCA4 U2AF2 STK10 PBRM1 RAB10 CAMK2G YARS1 MRPS31
HMGA1 NACA GSTK1 PROSER2 RPL27A CTSA GTF2I FUBP3 SLIRP SRRM1 POP5 TRIM25 KRT85 NELFE KRT4 NUP205 DDX56 SAMD4A MRPL43 SRSF4 WDR6 CDK2 MYO18A RANBP1 SLC25A3
ANKFY1 CNOT6L GRSF1 HNRNPF CNOT7 MRPL41 IMP3 PLRG1 UBE2M LANCL1 SRP14 COL8A1 PI4KB EFTUD2 SDHB VDAC1 MRPS26 DCAF7 NELFA CUL9 STMN1 LONP1 CNOT2 MKI67 CRTC3
RPN2 AKR7A2 RPL36A RPL23A RAB11FIP1 TP53BP1 CSNK1A1 PRRC2C FEN1 EIF3I CCNT1 DDX42 GANAB PTRH2 SND1 MRPS18B CSTA FAR1 PUM1 DYNC1H1 CAMK1D MCM6 WDR77 CHMP4B NXF1
PDIA6 PFN2 CAPNS1 H2AC4 NUP93 NCOA7 ARHGEF2 TARS2 RPL12 TRMT6 ATP5PB MRPS35 RPL18 CDK18 WDR62 NUDC UBA5 RAD50 RECQL RCN2 P4HB EIF3A SNX3 TTLL12 DNM2
SCN1A RPL35 GTF3C5 LYAR LRPPRC AZGP1 R3HDM1 LUC7L2 ZFP91 PPT1 RPTN SLC27A2 SRSF1 EEF2 POLR2C CSNK2A1 RPL22 CCT4 RALGPS2 SRGAP2 DBR1 NOP53 RPS18 EIF4E2 UTRN
SHROOM3 MYBBP1A CSTF2 MED13 HARS2 PELP1 SCAP SLC1A3 RPS15A USP7 RBM3 H2BC21 MARCKS MED4 LIN28A EMD TMEM109 FOXO3 USP54 MAP2K2 KRT75 IK ANKHD1 MIDEAS SRPRA
H3-3A VARS2 MED16 PSMD12 GOLGA7 CEP170 EIF3M PMVK XPO1 DSG1 LBR DDX50 PCM1 CBR3 SMTN SF1 HNRNPA1 KCNAB2 RAC2 SRSF3 SNRPD2 ANKRD17 S100A9 DKC1 MYH9
HDAC5 KRT71 IST1 TFB2M FERMT3 SMN2 HEATR1 MRPS12 XRCC6 ANXA2 PPP2R5D UBC FLNC PRPF31 NME2 ATG4B DECR1 MATR3 ACTN3 PIK3C2A KRT10 ERLIN1 ARAF JUP SRSF2
APEX1 PRKAA2 PPFIA1 TECR POLRMT LIMA1 ATP5PD ACO2 CNOT1 HNRNPH3 DNAH2 IGF2R EXOSC5 MTOR TFG GRWD1 MRPS14 LDHB CELF2 LAS1L MRPL24 ACTBL2 PTBP3 ANXA1 POLR2A
TBC1D1 SEC23B GAPVD1 TUBB CFAP410 MVP GRIP1 EPB41 SF3B4 SHMT2 CHTOP MAP3K2 PECR AZI2 RPL28 MED12 GYS1 SPRR1B UNC80 UTP3 EPS15L1 GNL2 CEP250 CTNNB1 GTPBP1
PPFIBP1 NF1 POLR3C RPLP1 MBNL1 EIF3G EPPK1 AGL RBM4 MTHFD1 IFI16 RPN1 CLCF1 HCFC1 PDIA4 HBG2 BCLAF1 NSMAF BCL2L2-PABPN1 BCL2L1 LUC7L3 RPL7L1 CCT3 CPT1A NMT1
KRT5 AHSA1 TSR2 NOP56 NDUFS1 HMGB3 ACTB PREPL RAB11FIP2 ATP5PO CYFIP2 PKN1 BICD1 CFL1 DNAJC10 EEA1 MAP2K1 SEPTIN7 COPB1 RRP1B PIP4K2A DDX3X H1-1 SYK TNK1
SMARCB1 VAMP8 DHX9 CRTC1 MRPL40 HIP1 SMCHD1 EIF4A1 TTBK2 ZCCHC8 HGS IQGAP1 AGO1 UBR4 COASY RPL36AL PRP4K RPL13 DDR1 DDX41 AKT1S1 DYNC1I2 PRDX4 NBPF8 PPP2R1A
SERPINB12 CAPN1 PRMT5 RPL6 CLIC1 TNRC6B GP1BB YAE1 CNN3 ACAD11 KCNH2 RAPGEF6 VSIG8 FBL PRMT1 PSMA6 SLK LIN28B TJP1 DNAJC7 KRT14 HNRNPH2 RPLP0 ALKBH7 ACTR2
GIGYF1 GPC4 CSNK2B YTHDF3 DOCK11 PPP2CA AMPD2 COA6 PFN1 MAPRE1 HNRNPLL CDK17 RCBTB1 ABCF1 RPS9 PPID SYMPK HNRNPR SCYL2 EDC3 ALDH3A2 HSPA8 ACP1 SUPV3L1 RASAL3
MRPS27 NUDT16L1 DLAT PLEKHA5 SRPK2 LDHA PUS7L USP8 MAPK8 GFAP TPR RRBP1 CNOT3 TGM1 CUL7 DMTN CKB RBM22 ZYX FLG2 RASAL2 APRT TRIM29 PKP3 RPS15
SH3RF3 VPS35 PHLDB2 ARPC2 LGMN PPP1CA RBM19 SYNCRIP EPRS1 SNRPA1 MCM7 RARS1 NUFIP2 SEC24C CALCOCO2 MEMO1 HSPA1B CALR GLA KCTD12 GOLGA4 SNU13 ATG16L1 ARFGEF2 HKDC1
NUP214 FTSJ3 VASP DLST RMDN3 CD2AP G3BP1 LMNB1 LAD1 NBR1 ESF1 RFC1 BCAR1 CLTCL1 SORBS1 BUD23 HNRNPM ATG7 FLCN DIMT1 AP2S1 ASCC2 TRIM45 KIF5B EIF2S1
CDK2AP1 ZC3H4 CNBP TF TUT4 NUP153 HNRNPA3 ESR2 STRBP MRPL16 EPN1 AURKA PYCR1 CPSF1 KRT35 PRPF6 C19orf53 CACYBP DDX47 DNMT1 PARD3 IMPDH2 DAZAP1 COPB2 GSN
MACROH2A1 EIF3K TMED10 MYO3B APOB CUL4B ALYREF VPS33B RICTOR PABPC4 PURA MRPS34 YBX3 AMPD1 PCBP2 ASF1A MED27 KPNA1 PTPN14 PLOD1 RBM27 GAPDH H1-5 NARS1 RSL1D1
LUC7L MRPS2 INPPL1 NAP1L4 MRTO4 TIAM1 NKRF ATP5F1A TUBB4B PLOD3 CLK3 TOX4 IGF2BP1 BRI3BP PHB1 RACK1 TFAM GABARAP RBM10 ACTA2 UHRF1 ATP5F1D NOC3L H1-4 POLDIP3
SREK1 RPS6KA1 MARK3 EIF4A3 SRPRB RPL3 RANGAP1 PSMC3 GRK5 DEK EPS15 SAR1B SHOC2 KIF1B SRM S100A7 AP2B1 PFKP SNRNP27 IGHG1 PFKFB2 RPL15 MRPL19 ARPC4 AHNAK
EIF2S2 MYL6 PAK4 EEF1G SMC2 RC3H1 BLVRB KHDRBS1 RPL30 RPL31 ASPH MDH2 ACTR3 TGM3 POLD3 SIN3A RPL13AP3 PRKAG2 UTP18 ABT1 EXOSC2 VCP MTA2 SIRT7 ACTN1
FN1 GTF3C1 SNRPB2 HSPA1L THRAP3 YWHAQ EIF4E STON2 EBNA1BP2 AFDN POLR1A SHROOM2 RPS16 TBC1D2B SGPL1 KRT6A CTSH ACTL6A SIK2 RPL32 STK3 FNIP1 EWSR1 MRPL47 PLEC
HNRNPH1 COPG2 ESYT2 PSMD3 ANAPC5 PLCD3 ZC3H11A EXOSC10 PUS7 AP2M1 EIF5B MED23 GNB1L LSM2 SSBP1 YWHAG PTCD1 KIF1C STIP1 POLR2B ATP5F1B PRKDC SLC25A6 DDX27 PGD
KBTBD6 SLC7A6 SOX15 MCM5 HCFC2 HEXIM2 UNC45A TRUB2 DHX8 NQO2 NFKB1 UBE2NL MYH14 POLR3D RBM42 MACF1 CNOT8 EIF3C RPL21 MRPL44 DDX20 RPS20 NAV1 TTC28 SF3B2
MAST2 ENO2 U2AF1 MRE11 POFUT2 EML4 PDCD6IP G3BP2 RPL7 WBP2 FLG DDX28 MPO CCAR1 DHRS2 TEX10 AIMP2 SYNE1 RBMXL2 NUAK1 TIA1 HP1BP3 STOML2 DDX3Y MTPN
KRT9 LLGL1 LRRC59 RPS3 LSR RUVBL1 FSCN1 RPS10 RPL37 HNRNPUL2 BAG4 HSD17B10 CDSN PRKAG1 ALDH18A1 ITGB4 CDC42EP1 ADAMTSL4 PLK1 SH3PXD2A THOC6 HSPA4L CWC15 BUD31 DDB1
BOLA2 NOP14 STK33 KRT8 KRI1 DNAJC9 PWP1 RPL29 PCBD1 HSP90B1 NPM1 HEBP1 MRPL18 CHLSN CSDE1 HNRNPU RPL35A PKN2 SIPA1L2 VCAM1 ZRANB2 RBBP4 TBK1 TRMT2A HSPH1
SEC31B CDC5L RBM4B ITGA4 PNPLA6 SRPK1 HIP1R DNAAF4 RPL7A SSR4 SRSF6 PCBP1 GRB2 TOMM34 HACD3 FUBP1 AURKB RPS13 KRT24 CPSF6 NOLC1 STAT5B HEXIM1 EIF4G3 CTCF
EEF1E1 PRRC2A NOM1 PSMA3 MRPL45 NIPSNAP1 ASAH1 RPL36 XRCC5 TRMT61A PRH2 RPL23 CCDC124 RPS24 HNRNPA0 TPI1 MLEC GTF3C2 CKAP5 PTPN11 GM2A LYPLA1 RAB3GAP2 KYAT3 ACTN4
GAK GNAI3 THBS1 PIN1 WDR36 PPA1 CLPX NOP16 CAMKK2 GEMIN4 S100A8 RPS4Y1 PDHB TRAP1 PLEKHA7 U2SURP PSMC4 TAF15 HNRNPUL1 RRP12 RASSF8 UTP14A NOB1 RTRAF DDX21
NSRP1 SF3B3 CSTF3 GPKOW TBC1D22B TRA2A ATP2A2 H3-4 TBC1D15 EIF4H TUBA1C IGF2BP2 EIF3F FLII IPO5 PYCR2 SUB1 REEP1 APOE PRKCA RABEP1 RRP1 RPLP2 SEC31A H1-3
RBM14 FASN MCCC2 MSH6 EEF1D TBC1D4 SMARCAL1 MIF MCM4 SMC1A CORO1C PIK3R4 VIM GTF3C3 HSPB1 DLGAP4 ABCD3 MRPL9 LSM14A DDX24 STK4 RPS5 LARP7 LMNA STRAP
HNRNPA1L2 STOM CCT7 SYNGAP1 PARP8 CTPS1 GNB3 TP53 RBM12 GART RAC1 PSMD9 CHD4 PUS1 RAB5C PRDX2 NOC2L AGFG1 ZNF638 TUBB6 RAF1 USP10 PABPC5 EIF6 MYO1C
HNRNPA2B1 GSPT1 IPO7 CPSF3 H2BC13 DDX23 YES1 RPS6KA3 CHM FAM120A CANX DOK7 BYSL KLC1 ETF1 PSMB1 GSK3A KRT73 MAP1B CWF19L1 RPS2 ACLY UTP23 SUPT5H CLASP1
XPO5 RPL5 MPHOSPH10 IKBKE PRPF38B GPI ZNF326 HNRNPC DHX57 IRGQ PABPC3 GNB1 POLR3A KPNA2 COXFA4 TUBB2A RPS26 CCT8 KRT77 AP2A1 EXOSC3 MOGS GTF2B EIF3B ECPAS
PIK3R2 SSB KLC4 ACOT8 DDX39B SNRPD1 AARS1 ATP5F1C RPS6KA4 DDX18 TXN SNRPG KRT80 WDR18 ARL2 RPSA TRIM28 RUVBL2 VDAC2 ATAD3A TSLIG3B CDK16 TFRC MSH2 KHSRP
TBC1D22A DDRGK1 YWHAB SCRIB ARSB FUS RPS11 DBN1 RBM17 DIAPH1 FKBP4 BRAF DSC1 CTNND1 TRIM24 ALDH7A1 PAICS NAT10 PSMC2 PSMA4 ECT2 EMG1 CCT2 SORBS2 CHCHD3
PPIL1 TARS1 SMARCC2 HNF4A EEF1A1 NDUFA2 RAN EIF3H SRSF9 MED17 ZC3HAV1L PKP2 HYOU1 SOX2 EZH2 AKAP9 FTO PRKACA KIAA0930 CLASP2 TUBA1B ARF5 HDAC7 CAPZA1 MARK2
EPB41L5 ZNF510 DST PRDX3 PSMB6 SQSTM1 PTPN13 KIDINS220 TLN1 SRRM2 IGF2BP3 NELFCD NUDT1 LRRC15 PPIH MTMR12 CWC27 TRIP11 CDCA5 RPS29 AK2 PACS1 TTN SNRPF IARS1
NAA38 GTF3C4 DYNC1LI1 NOP9 PABPN1 PNP MICU2 TSN NUCLEOLIN TYMS MCM2 TNPO1 CBS AAK1 NOP2 HRNR CTTN GIGYF2 LAMA5 KRT17 WDR5 DDOST RPL17 RBM43 ATG3
H1-0 DDX54 FARP1 CAMKK1 PHF5A MRPL48 DHX38 SLTM KLB SCAF11 KARS1 PEBP1 H4C6 POLD1 TOP2A TJP2 DUS3L NAP1L1 LSM3 DNAJB11 NAA15 RFC3 MPP2 MACROD1 GOLGB1
POLR1C NELFB INPP5F SNRNP40 TSC1 EIF3E MRPS5 SRP9 QKI RBM47 USP39 BUB3 SERPINB3 AGRN CAPZB IVNS1ABP PES1 HSD17B4 ACSM3 HBG1 ANK2 CSTB CCT5 PDPK1 HSPD1
LSM7 MRPS7 CDC16 EIF1B DHX30 SHKBP1 VIPAS39 CDK3 SMARCC1 PHB2 GCN1 ZC3HAV1 DCD MARK4 TIMM50 KRT2 YBX1 CLTC RPS6 MRPS28 GEMIN5 TSC2 MET RPL24 LUZP1
TARDBP TCP1 DNAJA1 GNB2 AGBL1 LAMB2 SSR1 POLR2I SRSF10 MYO6 PDIA3 BRIX1 KLC3 PPP1CC HSPA4 SCAF4 SERPINH1 EGFR PGAM5 HS2ST1 TMED9 PEG10 TTC9C RPL26L1 XRN2
GARS1 TAGLN2 UFL1 KIF23 LIN7A LYPLA2 NCOA3 DDX6 DDX55 NME1 SMU1 RAP2B SPATS2L RPS7 KIAA1671 CBL GSK3B ALB FAM53C GMPPA KRT76 TBKBP1 RPL4 RPL34 HDAC6
PDCD6 IRS2 TOP1 NAPA WDFY3 SRSF5 ATP9A PPIA DENND4C POLR1G EPB41L1 PSMC6 KRT82 GABARAPL2 RPL18A CGN TRIP12 EIF5A KRT18 RPL37A CKAP4 PSMC1 OSBPL3

Gene set: LARP1
La ribonucleoprotein domain family, member 1.  (NCBI Entrez Gene Database, 23367)
Link: http://www.ncbi.nlm.nih.gov/gene/23367
